# protein retention in ER lumen

Organism: Danio rerio
Source: Gene Ontology annotations
Aspect: biological process
Evidence codes: IBA biological aspect of ancestor; IEA electronic annotation

The retention in the endoplasmic reticulum (ER) lumen of soluble resident proteins. Sorting receptors retrieve proteins with ER localization signals, such as KDEL and HDEL sequences or some transmembrane domains, that have escaped to the cis-Golgi network and return them to the ER. Abnormally folded proteins and unassembled subunits are also selectively retained in the ER.

Genes annotated directly (2):
- kdelr2a (KDEL endoplasmic reticulum protein retention receptor 2a): involved in, IEA; IBA
- kdelr3 (KDEL endoplasmic reticulum protein retention receptor 3): involved in, IEA; IBA

Identifier: GO:0006621
Parent terms: is a maintenance of protein localization in endoplasmic reticulum
